CAMKK1 (calcium/calmodulin dependent protein kinase kinase 1)
Homo sapiens, PTMsigDB

Category: kinase substrate sites curated by PhosphoSitePlus

Substrates and sites (5):
- BRSK1 (BR serine/threonine kinase 1): T205
- CAMK1 (calcium/calmodulin dependent protein kinase I): T177
- CAMK1D (calcium/calmodulin dependent protein kinase ID): T180
- CAMK4 (calcium/calmodulin dependent protein kinase IV): S12; T200; S13
- PRKAA1 (protein kinase AMP-activated catalytic subunit alpha 1): T183
